# extracellularly glutamate-gated ion channel activity

Organism: Sus scrofa
Source: Gene Ontology annotations
Aspect: molecular function
Evidence codes: IEA electronic annotation

Enables the transmembrane transfer of an ion by a channel that opens when glutamate is bound by the channel complex or one of its constituent parts on the extracellular side of the plasma membrane.

Genes annotated directly (1):
- GRIK2 (glutamate ionotropic receptor kainate type subunit 2): enables, IEA

Identifier: GO:0005234
Synonyms: extracellular-glutamate-gated ion channel activity
Parent terms: is a excitatory extracellular ligand-gated monoatomic ion channel activity
